Phenotype: skeletal muscle satellite cell proliferation
Species: Danio rerio
Database: ZFIN single-gene phenotypes, by affected structure or process
Description: The multiplication or reproduction of satellite cells, resulting in the expansion of the cell population. Satellite cells are quiescent cells that are located between the basal lamina and the plasmalemma of the muscle fiber, which are the main contributors to postnatal muscle growth. In adult muscle, satellite cells become activated to divide and differentiate in response to muscle damage.
Identifier: GO:0014841
Parent terms: is a skeletal muscle cell proliferation
Aspect: biological process

Genes whose perturbation gives this phenotype (1):
- dmd (dystrophin): (increased occurrence) dmd<ta222a/ta222a> ZDB-PUB-101004-16
